Organism: Homo sapiens
Source: Gene Ontology annotations
Aspect: cellular component
Further genes annotated only to more specific terms: 1291
Evidence codes: IBA biological aspect of ancestor; IDA direct assay; IEA electronic annotation; ISS sequence or structural similarity; NAS non-traceable author statement; TAS traceable author statement

Genes annotated directly (21):
- ACP3 (acid phosphatase 3): located in, ISS (part of growth cone; part of spinal cord; part of sensory neuron of dorsal root ganglion; part of pain receptor cell); IEA
- ANXA4 (annexin A4): is active in, IBA | located in, IDA PMID:16687573
- APPL1 (adaptor protein, phosphotyrosine interacting with PH domain and leucine zipper 1): located in, IDA PMID:17848569
- ASPSCR1 (ASPSCR1 tether for SLC2A4, UBX domain containing): is active in, IBA | located in, IEA
- ATP13A2 (ATPase cation transporting 13A2): part of, IEA
- BAIAP2L2 (BAR/IMD domain containing adaptor protein 2 like 2): located in, IDA PMID:21743456
- CLCN3 (Cl-/H+ antiporter 3): located in, IDA PMID:12471024
- DGKQ (diacylglycerol kinase theta): located in, IDA PMID:23091060
- GAD1 (glutamate decarboxylase 1): located in, NAS PMID:10671565
- GBP1 (guanylate binding protein 1): is active in, IDA PMID:29144452; IDA PMID:29233899 | located in, IDA PMID:21151871; IDA PMID:31268602
- GIPC1 (GIPC PDZ domain containing family member 1): located in, ISS; IEA
- RAB21 (RAB21, member RAS oncogene family): located in, IDA PMID:15561770
- RIPOR1 (RHO family interacting cell polarization regulator 1): located in, TAS PMID:27807006
- SLC26A6 (solute carrier family 26 member 6): located in, ISS
- SLC28A2 (solute carrier family 28 member 2): located in, ISS (part of neuron; part of striatum)
- SLC2A4 (solute carrier family 2 member 4): located in, IDA PMID:14562105
- SLC30A4 (solute carrier family 30 member 4): located in, IDA PMID:25657003; IEA
- SLC30A7 (solute carrier family 30 member 7): located in, NAS PMID:37553324
- SLC4A11 (solute carrier family 4 member 11): located in, IEA; ISS (part of kidney outer medulla inner stripe; part of inner medulla of kidney) PMID:17715183
- STK26 (serine/threonine kinase 26): located in, TAS PMID:27807006
- SYNJ1 (synaptojanin 1): located in, ISS

Genes annotated directly: is active in, IBA (13):
- ANXA8L1 (annexin A8 like 1)
- ANXA8 (annexin A8)
- ANXA7 (annexin A7)
- ANXA13 (annexin A13)
- ANXA9 (annexin A9)
- ANXA5 (annexin A5)
- ANXA6 (annexin A6)
- ANXA10 (annexin A10)
- ANXA2P2 (annexin A2 pseudogene 2)
- ANXA11 (annexin A11)
- ANXA1 (annexin A1)
- ANXA3 (annexin A3)
- ANXA2 (annexin A2)

Genes annotated directly: located in, IEA (13):
- FNDC3A (fibronectin type III domain containing 3A)
- GRB2 (growth factor receptor bound protein 2)
- MYO6 (myosin VI)
- NCK1 (NCK adaptor protein 1)
- NCK2 (NCK adaptor protein 2)
- PIKFYVE (phosphoinositide kinase, FYVE-type zinc finger containing)
- SLC30A1 (solute carrier family 30 member 1)
- SLC30A10 (solute carrier family 30 member 10)
- SLC30A2 (solute carrier family 30 member 2)
- SLC30A3 (solute carrier family 30 member 3)
- SLC30A8 (solute carrier family 30 member 8)
- TRAF2 (TNF receptor associated factor 2)
- WAS (WASP actin nucleation promoting factor)

Complexes and other annotated entities (2):
- ZNT4 proton-coupled zinc antiporter homodimer: located in, IDA PMID:25657003
- ZNT7 proton-coupled zinc antiporter complex: located in, NAS PMID:37553324

GO term: vesicle membrane
The lipid bilayer surrounding any membrane-bounded vesicle in the cell.
Identifier: GO:0012506
Parent terms: is a organelle membrane; part of vesicle
Child terms with annotated genes: cytoplasmic vesicle membrane (1316)
